microRNA set: mir-1226
Organism: Homo sapiens
Source: miEAA, miRBase Family precursor

microRNAs (1):
hsa-mir-1226
